Hip flexion contracture
Homo sapiens, Human Phenotype Ontology gene annotations

The inability to bring a flexed hip to neutral in the sagittal plane, where the neutral position for the hip is with the thigh segment in line with the anatomic plane of the pelvis, both in the coronal and sagittal planes.

Identifier: HP:0020025
Parent terms: is a Hip contracture

Genes with this phenotype in their diseases (3):
- FEM1B (fem-1 homolog B): neurodevelopmental disorder with behavioral, ear, and skeletal abnormalities (OMIM:621263, 1/5)
- DONSON (DNA replication fork stabilization factor DONSON): Meier-Gorlin syndrome 10 (OMIM:621528, 1/1)
- THOC2 (THO complex subunit 2): arthrogryposis multiplex congenita-7, X-linked (OMIM:301127, 1/1)
